Set: Hpv Positive Oropharyngeal Squamous Cell Carcinoma
Species: Homo sapiens
Database: Harmonizome dataset DisGeNET Gene-Disease Associations
Link: https://www.disgenet.org/browser/0/1/0/C2828150
Set type: disease
Association: gene-disease associations curated from genetic association studies
Measurement: genetic association by data aggregation from genome-wide association and other genetic association studies

Genes (22):
UBD, PIK3CD, STAT1, CD274, PARP1, TLR5, PIK3CG, AZGP1, EZH2, PIK3CA, CDKN2A, PIK3CB, MMP7, CADM1, CTNNB1, PTEN, EGFR, RPA2, TIMP3, TP53, HRAS, COL11A2
